Organism: Homo sapiens
Source: Rat Genome Database disease ontology annotations
Evidence codes: IAGP association of genotype and phenotype; ISS sequence or structural similarity

Genes annotated directly (11):
- SOX11 (SRY-box transcription factor 11): IAGP from ClinVar; IAGP from ClinVar PMID:25741868
- ARID2 (AT-rich interaction domain 2): IAGP from ClinVar PMID:25741868
- ARID1A (AT-rich interaction domain 1A): IAGP from ClinVar PMID:22426308; IAGP from ClinVar PMID:25741868
- SMARCA4 (SWI/SNF related BAF chromatin remodeling complex subunit ATPase 4): IAGP from ClinVar PMID:25741868
- PLIN4 (perilipin 4): IAGP from ClinVar PMID:25741868
- ARSL (arylsulfatase L): IAGP from ClinVar PMID:18348268
- SMARCA2 (SWI/SNF related BAF chromatin remodeling complex subunit ATPase 2): IAGP from ClinVar PMID:22366787
- BICRA (BRD4 interacting chromatin remodeling complex associated protein): IAGP from ClinVar PMID:25741868
- SMARCC2 (SWI/SNF related BAF chromatin remodeling complex subunit C2): IAGP from ClinVar PMID:25741868
- SOX4 (SRY-box transcription factor 4): IAGP from ClinVar PMID:25741868
- ARID1B (AT-rich interaction domain 1B): IAGP from ClinVar; IAGP from OMIM; IAGP from ClinVar PMID:16199547; 21 more

Disease: Coffin-Siris syndrome 1
A Coffin-Siris syndrome that has material basis in an autosomal dominant mutation of the ARID1B gene on chromosome 6q25.3.
Identifier: DOID:0070042
Synonyms: ARID1B-related bafopathy; ARID1B-related condition; ARID1B-related disorder; autosomal dominant mental retardation 12; CSS1; HHID
Parent terms: is a Coffin-Siris syndrome
